Renpenning Syndrome
Homo sapiens, Harmonizome dataset DisGeNET Gene-Disease Associations

An intellectual disability that is characterized by small head size (microcephaly), long narrow face, short stature, small testes, and intellectual deficit which follows X-linked inheritance and presents most often in males. (Human Disease Ontology, DOID_0060179)

Link: https://www.disgenet.org/browser/0/1/0/C0796135
Set type: disease
Association: gene-disease associations curated from genetic association studies
Measurement: genetic association by data aggregation from genome-wide association and other genetic association studies

Genes (19):
- AHSA1 (activator of HSP90 ATPase activity 1)
- AIMP2 (aminoacyl tRNA synthetase complex interacting multifunctional protein 2)
- CRK (CRK proto-oncogene, adaptor protein)
- DLG3 (discs large MAGUK scaffold protein 3)
- FMR1 (fragile X messenger ribonucleoprotein 1)
- G6PD (glucose-6-phosphate dehydrogenase)
- GRAP2 (GRB2 related adaptor protein 2)
- GSTM2 (glutathione S-transferase mu 2)
- HSP90AA1 (heat shock protein 90 alpha family class A member 1)
- IL1B (interleukin 1 beta)
- MAPK1 (mitogen-activated protein kinase 1)
- MAPK14 (mitogen-activated protein kinase 14)
- POLDIP2 (DNA polymerase delta interacting protein 2)
- PQBP1 (polyglutamine binding protein 1)
- RNF19A (ring finger protein 19A, RBR E3 ubiquitin protein ligase)
- RUNX2 (RUNX family transcription factor 2)
- SIRT1 (sirtuin 1)
- STS (steroid sulfatase)
- TNF (tumor necrosis factor)
